CDF3 (AT3G47500) (part 2 of 3)
Arabidopsis thaliana, AGRIS AtRegNet

DAP-seq targets, PMID 27203113, continued:
AT2G47390, AT2G47440, AT2G47500, AT2G47740, AT2G47890, AT2G47960, AT2G48020, AT2G48030, AT2G48160, AT3G01175, AT3G01310, AT3G01325, AT3G01350, AT3G01430, AT3G01660, AT3G01750, AT3G01810, AT3G01961, AT3G02060, AT3G02080, AT3G02242, AT3G02290, AT3G02340, AT3G02360, AT3G02370,
AT3G02500, AT3G02640, AT3G02700, AT3G02770, AT3G02880, AT3G02910, AT3G03150, AT3G03240, AT3G03270, AT3G03341, AT3G03460, AT3G03510, AT3G03550, AT3G03560, AT3G03626, AT3G03700, AT3G03770, AT3G03790, AT3G03826, AT3G03880, AT3G03930, AT3G03940, AT3G04000, AT3G04020, AT3G04040,
AT3G04350, AT3G04410, AT3G04470, AT3G04490, AT3G04590, AT3G04850, AT3G04903, AT3G04960, AT3G04970, AT3G04990, AT3G05050, AT3G05220, AT3G05230, AT3G05327, AT3G05345, AT3G05415, AT3G05540, AT3G05620, AT3G05640, AT3G05675, AT3G05727, AT3G05858, AT3G05940, AT3G05980, AT3G06070,
AT3G06125, AT3G06130, AT3G06145, AT3G06160, AT3G06270, AT3G06330, AT3G06340, AT3G06410, AT3G06480, AT3G06520, AT3G06530, AT3G06590, AT3G06610, AT3G06665, AT3G06750, AT3G06770, AT3G06830, AT3G06840, AT3G06890, AT3G06962, AT3G07010, AT3G07090, AT3G07110, AT3G07140, AT3G07180,
AT3G07270, AT3G07274, AT3G07290, AT3G07300, AT3G07310, AT3G07320, AT3G07340, AT3G07380, AT3G07450, AT3G07500, AT3G07568, AT3G07700, AT3G07720, AT3G07760, AT3G07890, AT3G07950, AT3G08030, AT3G08600, AT3G08620, AT3G09010, AT3G09032, AT3G09080, AT3G09375, AT3G09505, AT3G09850,
AT3G09890, AT3G09975, AT3G10130, AT3G10180, AT3G10260, AT3G10470, AT3G10610, AT3G10820, AT3G10880, AT3G10915, AT3G10930, AT3G11120, AT3G11230, AT3G11250, AT3G11280, AT3G11420, AT3G11490, AT3G11500, AT3G11580, AT3G11600, AT3G11850, AT3G11860, AT3G11960, AT3G12020, AT3G12040,
AT3G12180, AT3G12320, AT3G12545, AT3G12835, AT3G12910, AT3G12915, AT3G12950, AT3G12981, AT3G13000, AT3G13020, AT3G13062, AT3G13225, AT3G13310, AT3G13370, AT3G13480, AT3G13594, AT3G13610, AT3G13670, AT3G13672, AT3G13680, AT3G13800, AT3G13900, AT3G13950, AT3G13990, AT3G14120,
AT3G14170, AT3G14172, AT3G14200, AT3G14240, AT3G14260, AT3G14360, AT3G14410, AT3G14517, AT3G14595, AT3G14730, AT3G14870, AT3G14890, AT3G15040, AT3G15120, AT3G15260, AT3G15300, AT3G15380, AT3G15430, AT3G15470, AT3G15480, AT3G15670, AT3G15720, AT3G15740, AT3G15800, AT3G15970,
AT3G15980, AT3G16060, AT3G16070, AT3G16180, AT3G16190, AT3G16220, AT3G16230, AT3G16280, AT3G16330, AT3G16350, AT3G16650, AT3G16660, AT3G16800, AT3G16851, AT3G16940, AT3G17100, AT3G17120, AT3G17261, AT3G17340, AT3G17350, AT3G17380, AT3G17400, AT3G17490, AT3G17500, AT3G17580,
AT3G17740, AT3G17750, AT3G17800, AT3G17830, AT3G17845, AT3G17900, AT3G17940, AT3G17950, AT3G17998, AT3G18020, AT3G18050, AT3G18280, AT3G18430, AT3G18470, AT3G18580, AT3G18640, AT3G18773, AT3G18777, AT3G18779, AT3G18870, AT3G18940, AT3G19030, AT3G19035, AT3G19055, AT3G19100,
AT3G19230, AT3G19274, AT3G19390, AT3G19460, AT3G19470, AT3G19540, AT3G19550, AT3G19740, AT3G20015, AT3G20541, AT3G20705, AT3G20730, AT3G20870, AT3G20898, AT3G20930, AT3G20966, AT3G20975, AT3G21040, AT3G21080, AT3G21100, AT3G21140, AT3G21330, AT3G21410, AT3G21480, AT3G21540,
AT3G21570, AT3G21610, AT3G21620, AT3G21690, AT3G21770, AT3G21950, AT3G21970, AT3G22022, AT3G22040, AT3G22070, AT3G22080, AT3G22100, AT3G22160, AT3G22220, AT3G22290, AT3G22410, AT3G22421, AT3G22490, AT3G22520, AT3G22530, AT3G22550, AT3G22580, AT3G22723, AT3G22810, AT3G22870,
AT3G22910, AT3G22940, AT3G22968, AT3G22970, AT3G23175, AT3G23245, AT3G23300, AT3G23420, AT3G23470, AT3G23633, AT3G23760, AT3G23930, AT3G23960, AT3G24110, AT3G24130, AT3G24150, AT3G24180, AT3G24190, AT3G24360, AT3G24420, AT3G24465, AT3G24542, AT3G24610, AT3G24670, AT3G24690,
AT3G24700, AT3G24740, AT3G24929, AT3G25030, AT3G25090, AT3G25130, AT3G25190, AT3G25200, AT3G25233, AT3G25400, AT3G25580, AT3G25590, AT3G25610, AT3G25630, AT3G25640, AT3G25660, AT3G25700, AT3G25719, AT3G25727, AT3G25795, AT3G25870, AT3G25910, AT3G25990, AT3G26235, AT3G26470,
AT3G26490, AT3G26511, AT3G26590, AT3G26880, AT3G26910, AT3G27040, AT3G27140, AT3G27210, AT3G27220, AT3G27250, AT3G27290, AT3G27320, AT3G27360, AT3G27390, AT3G27400, AT3G27410, AT3G27420, AT3G27480, AT3G27540, AT3G27700, AT3G27800, AT3G27809, AT3G27870, AT3G27883, AT3G27886,
AT3G28280, AT3G28310, AT3G28330, AT3G28350, AT3G28370, AT3G28540, AT3G28550, AT3G28580, AT3G28600, AT3G28610, AT3G28611, AT3G28630, AT3G28650, AT3G28685, AT3G28695, AT3G28700, AT3G28770, AT3G28780, AT3G28800, AT3G28820, AT3G28840, AT3G28850, AT3G28855, AT3G28923, AT3G28925,
AT3G28958, AT3G28980, AT3G29036, AT3G29050, AT3G29077, AT3G29110, AT3G29120, AT3G29220, AT3G29260, AT3G29265, AT3G29431, AT3G29440, AT3G29510, AT3G29515, AT3G29618, AT3G29620, AT3G29633, AT3G29680, AT3G29755, AT3G29769, AT3G29774, AT3G29796, AT3G29797, AT3G30110, AT3G30120,
AT3G30170, AT3G30187, AT3G30211, AT3G30212, AT3G30214, AT3G30250, AT3G30335, AT3G30345, AT3G30390, AT3G30391, AT3G30393, AT3G30410, AT3G30455, AT3G30456, AT3G30582, AT3G30685, AT3G30690, AT3G30700, AT3G30705, AT3G30708, AT3G30718, AT3G30737, AT3G30820, AT3G30837, AT3G30841,
AT3G30843, AT3G30859, AT3G30885, AT3G31320, AT3G31360, AT3G31440, AT3G31450, AT3G31630, AT3G31903, AT3G32035, AT3G32036, AT3G32047, AT3G32115, AT3G32160, AT3G32200, AT3G32310, AT3G32393, AT3G32894, AT3G32902, AT3G32904, AT3G32914, AT3G32940, AT3G32980, AT3G33058, AT3G33069,
AT3G33080, AT3G33091, AT3G33100, AT3G33103, AT3G33109, AT3G33163, AT3G33172, AT3G33572, AT3G41761, AT3G41979, AT3G42047, AT3G42130, AT3G42140, AT3G42160, AT3G42203, AT3G42220, AT3G42255, AT3G42390, AT3G42542, AT3G42553, AT3G42660, AT3G42792, AT3G42796, AT3G42830, AT3G42940,
AT3G43090, AT3G43095, AT3G43123, AT3G43170, AT3G43220, AT3G43352, AT3G43358, AT3G43402, AT3G43442, AT3G43450, AT3G43490, AT3G43500, AT3G43521, AT3G43524, AT3G43571, AT3G43575, AT3G43610, AT3G43620, AT3G43635, AT3G43722, AT3G43740, AT3G43780, AT3G43826, AT3G43832, AT3G43833,
AT3G43850, AT3G43870, AT3G43880, AT3G43890, AT3G43900, AT3G43980, AT3G44000, AT3G44080, AT3G44093, AT3G44160, AT3G44220, AT3G44230, AT3G44274, AT3G44330, AT3G44370, AT3G44400, AT3G44410, AT3G44420, AT3G44440, AT3G44470, AT3G44610, AT3G44704, AT3G44705, AT3G44757, AT3G44800,
AT3G44820, AT3G44940, AT3G44950, AT3G44955, AT3G44960, AT3G44970, AT3G44980, AT3G45093, AT3G45160, AT3G45200, AT3G45210, AT3G45230, AT3G45248, AT3G45252, AT3G45256, AT3G45275, AT3G45390, AT3G45400, AT3G45430, AT3G45540, AT3G45550, AT3G45570, AT3G45577, AT3G45730, AT3G45810,
AT3G45851, AT3G46086, AT3G46110, AT3G46186, AT3G46240, AT3G46250, AT3G46480, AT3G46585, AT3G46600, AT3G46700, AT3G46720, AT3G46810, AT3G46960, AT3G46990, AT3G47030, AT3G47070, AT3G47120, AT3G47130, AT3G47210, AT3G47250, AT3G47342, AT3G47370, AT3G47400, AT3G47490, AT3G47570,
AT3G47610, AT3G47890, AT3G47910, AT3G48060, AT3G48131, AT3G48185, AT3G48195, AT3G48380, AT3G48410, AT3G48420, AT3G48440, AT3G48510, AT3G48550, AT3G48570, AT3G48710, AT3G48745, AT3G48810, AT3G48840, AT3G48980, AT3G49030, AT3G49040, AT3G49100, AT3G49115, AT3G49142, AT3G49210,
AT3G49220, AT3G49230, AT3G49307, AT3G49440, AT3G49520, AT3G49720, AT3G49790, AT3G49930, AT3G49950, AT3G50123, AT3G50230, AT3G50320, AT3G50337, AT3G50350, AT3G50520, AT3G50610, AT3G50620, AT3G50640, AT3G50651, AT3G50680, AT3G50755, AT3G50780, AT3G50800, AT3G50808, AT3G50810,
AT3G50850, AT3G51057, AT3G51120, AT3G51130, AT3G51140, AT3G51290, AT3G51340, AT3G51470, AT3G51620, AT3G51670, AT3G51710, AT3G51720, AT3G51870, AT3G51940, AT3G51950, AT3G52055, AT3G52260, AT3G52480, AT3G52490, AT3G52500, AT3G52520, AT3G52580, AT3G52640, AT3G52710, AT3G52740,
AT3G52800, AT3G52870, AT3G52900, AT3G53170, AT3G53190, AT3G53490, AT3G53550, AT3G53690, AT3G53820, AT3G53890, AT3G53930, AT3G53950, AT3G54040, AT3G54070, AT3G54080, AT3G54160, AT3G54270, AT3G54290, AT3G54390, AT3G54410, AT3G54550, AT3G54570, AT3G54760, AT3G54780, AT3G54804,
AT3G54830, AT3G54940, AT3G55020, AT3G55070, AT3G55240, AT3G55470, AT3G55520, AT3G55590, AT3G55670, AT3G55720, AT3G55860, AT3G56230, AT3G56275, AT3G56390, AT3G56430, AT3G56480, AT3G56760, AT3G56810, AT3G56870, AT3G56880, AT3G56890, AT3G56930, AT3G57030, AT3G57120, AT3G57160,
AT3G57200, AT3G57310, AT3G57340, AT3G57400, AT3G57450, AT3G57470, AT3G57500, AT3G57600, AT3G57680, AT3G57710, AT3G57720, AT3G57785, AT3G57800, AT3G57930, AT3G58000, AT3G58020, AT3G58080, AT3G58220, AT3G58320, AT3G58330, AT3G58600, AT3G58610, AT3G58640, AT3G58730, AT3G58760,
AT3G58770, AT3G58800, AT3G58877, AT3G59068, AT3G59070, AT3G59110, AT3G59150, AT3G59210, AT3G59230, AT3G59430, AT3G59440, AT3G59450, AT3G59510, AT3G59570, AT3G59580, AT3G59590, AT3G59660, AT3G59670, AT3G59720, AT3G59765, AT3G59800, AT3G60080, AT3G60110, AT3G60310, AT3G60320,
AT3G60340, AT3G60450, AT3G60490, AT3G60690, AT3G60800, AT3G60960, AT3G61020, AT3G61160, AT3G61210, AT3G61330, AT3G61670, AT3G61690, AT3G61700, AT3G61790, AT3G61898, AT3G61947, AT3G62010, AT3G62060, AT3G62070, AT3G62080, AT3G62120, AT3G62260, AT3G62270, AT3G62380, AT3G62560,
AT3G62620, AT3G62790, AT3G62820, AT3G62890, AT3G62900, AT3G62930, AT3G63006, AT3G63050, AT3G63240, AT3G63480, AT4G00305, AT4G00467, AT4G00530, AT4G00585, AT4G00840, AT4G00880, AT4G00920, AT4G00940, AT4G01130, AT4G01180, AT4G01290, AT4G01410, AT4G01455, AT4G01460, AT4G01490,
AT4G01516, AT4G01533, AT4G01570, AT4G01590, AT4G01671, AT4G01780, AT4G01960, AT4G01985, AT4G01990, AT4G02030, AT4G02200, AT4G02370, AT4G02410, AT4G02425, AT4G02450, AT4G02480, AT4G02482, AT4G02540, AT4G02620, AT4G02660, AT4G02690, AT4G02715, AT4G02910, AT4G02930, AT4G02940,
AT4G03010, AT4G03030, AT4G03120, AT4G03140, AT4G03180, AT4G03230, AT4G03260, AT4G03290, AT4G03460, AT4G03540, AT4G03565, AT4G03695, AT4G03813, AT4G03823, AT4G03824, AT4G03835, AT4G03920, AT4G03923, AT4G03950, AT4G03981, AT4G04200, AT4G04290, AT4G04315, AT4G04375, AT4G04390,
AT4G04580, AT4G04600, AT4G04601, AT4G04650, AT4G04655, AT4G04670, AT4G04680, AT4G04690, AT4G04925, AT4G04960, AT4G04972, AT4G05018, AT4G05030, AT4G05160, AT4G05260, AT4G05494, AT4G05497, AT4G05510, AT4G05581, AT4G05595, AT4G06474, AT4G06477, AT4G06483, AT4G06489, AT4G06491,
AT4G06537, AT4G06557, AT4G06571, AT4G06583, AT4G06595, AT4G06596, AT4G06625, AT4G06636, AT4G06642, AT4G06688, AT4G06700, AT4G07339, AT4G07390, AT4G07430, AT4G07524, AT4G07540, AT4G07550, AT4G07583, AT4G07666, AT4G07675, AT4G07696, AT4G07720, AT4G07747, AT4G07770, AT4G07786,
AT4G07800, AT4G07825, AT4G07841, AT4G07850, AT4G07890, AT4G07932, AT4G07936, AT4G07967, AT4G07970, AT4G08033, AT4G08035, AT4G08039, AT4G08090, AT4G08092, AT4G08120, AT4G08145, AT4G08170, AT4G08176, AT4G08230, AT4G08260, AT4G08275, AT4G08280, AT4G08347, AT4G08410, AT4G08430,
AT4G08455, AT4G08460, AT4G08490, AT4G08530, AT4G08570, AT4G08630, AT4G08690, AT4G08691, AT4G08800, AT4G08820, AT4G08860, AT4G08868, AT4G08872, AT4G08910, AT4G08960, AT4G08967, AT4G09130, AT4G09160, AT4G09170, AT4G09300, AT4G09360, AT4G09432, AT4G09462, AT4G09580, AT4G09644,
AT4G09660, AT4G09700, AT4G09770, AT4G09880, AT4G09890, AT4G09950, AT4G09965, AT4G10030, AT4G10060, AT4G10140, AT4G10200, AT4G10220, AT4G10265, AT4G10290, AT4G10370, AT4G10414, AT4G10480, AT4G10490, AT4G10500, AT4G10613, AT4G10655, AT4G10680, AT4G10695, AT4G10845, AT4G10890,
AT4G10925, AT4G11030, AT4G11160, AT4G11170, AT4G11175, AT4G11200, AT4G11211, AT4G11290, AT4G11320, AT4G11400, AT4G11440, AT4G11450, AT4G11540, AT4G11560, AT4G11630, AT4G11680, AT4G11940, AT4G11990, AT4G12050, AT4G12060, AT4G12065, AT4G12370, AT4G12410, AT4G12432, AT4G12790,
AT4G12810, AT4G12820, AT4G12825, AT4G12915, AT4G12917, AT4G12950, AT4G13040, AT4G13100, AT4G13150, AT4G13210, AT4G13263, AT4G13264, AT4G13266, AT4G13285, AT4G13400, AT4G13450, AT4G13505, AT4G13580, AT4G13590, AT4G13600, AT4G13720, AT4G13960, AT4G13990, AT4G14020, AT4G14096,
AT4G14200, AT4G14250, AT4G14320, AT4G14345, AT4G14358, AT4G14380, AT4G14470, AT4G14530, AT4G14548, AT4G14615, AT4G14661, AT4G14730, AT4G14743, AT4G14746, AT4G14819, AT4G14820, AT4G14900, AT4G14920, AT4G14980, AT4G15020, AT4G15080, AT4G15160, AT4G15242, AT4G15270, AT4G15390,
AT4G15610, AT4G15640, AT4G15660, AT4G15670, AT4G15720, AT4G15830, AT4G15953, AT4G16008, AT4G16090, AT4G16140, AT4G16180, AT4G16330, AT4G16380, AT4G16410, AT4G16442, AT4G16447, AT4G16451, AT4G16490, AT4G16500, AT4G16560, AT4G16580, AT4G16650, AT4G16660, AT4G16680, AT4G16748,
AT4G16750, AT4G16770, AT4G16790, AT4G16830, AT4G16870, AT4G17080, AT4G17098, AT4G17100, AT4G17140, AT4G17250, AT4G17310, AT4G17360, AT4G17370, AT4G17390, AT4G17440, AT4G17565, AT4G17585, AT4G17587, AT4G17590, AT4G17660, AT4G17670, AT4G17700, AT4G17720, AT4G17780, AT4G17800,
AT4G17810, AT4G17940, AT4G17960, AT4G17990, AT4G18030, AT4G18250, AT4G18260, AT4G18282, AT4G18340, AT4G18380, AT4G18450, AT4G18460, AT4G18630, AT4G18840, AT4G19060, AT4G19130, AT4G19180, AT4G19200, AT4G19220, AT4G19410, AT4G19510, AT4G19520, AT4G19530, AT4G19633, AT4G19780,
AT4G19829, AT4G19950, AT4G20040, AT4G20095, AT4G20210, AT4G20230, AT4G20300, AT4G20310, AT4G20320, AT4G20800, AT4G20970, AT4G21020, AT4G21216, AT4G21260, AT4G21500, AT4G21630, AT4G21660, AT4G21895, AT4G21902, AT4G21920, AT4G22160, AT4G22440, AT4G22485, AT4G22513, AT4G22545,
AT4G22730, AT4G22785, AT4G22790, AT4G22860, AT4G22940, AT4G22980, AT4G22990, AT4G23040, AT4G23110, AT4G23120, AT4G23370, AT4G23380, AT4G23390, AT4G23460, AT4G23500, AT4G23720, AT4G23740, AT4G23770, AT4G23870, AT4G23930, AT4G24015, AT4G24025, AT4G24050, AT4G24060, AT4G24290,
AT4G24420, AT4G24710, AT4G24805, AT4G24840, AT4G24860, AT4G24970, AT4G25210, AT4G25400, AT4G25410, AT4G25433, AT4G25580, AT4G25610, AT4G25620, AT4G25690, AT4G25790, AT4G26120, AT4G26130, AT4G26483, AT4G26540, AT4G26580, AT4G26620, AT4G26660, AT4G26675, AT4G26710, AT4G26940,
AT4G26950, AT4G26990, AT4G27220, AT4G27340, AT4G27415, AT4G27510, AT4G27560, AT4G27590, AT4G27620, AT4G27660, AT4G27840, AT4G27890, AT4G27900, AT4G28080, AT4G28290, AT4G28300, AT4G28410, AT4G29000, AT4G29100, AT4G29103, AT4G29450, AT4G29550, AT4G29650, AT4G29680, AT4G29920,
AT4G29930, AT4G29960, AT4G30020, AT4G30170, AT4G30350, AT4G30400, AT4G30470, AT4G30500, AT4G30540, AT4G30600, AT4G30940, AT4G30990, AT4G30993, AT4G31000, AT4G31010, AT4G31030, AT4G31115, AT4G31140, AT4G31248, AT4G31290, AT4G31360, AT4G31410, AT4G31460, AT4G31640, AT4G31660,
AT4G31740, AT4G31880, AT4G31985, AT4G32030, AT4G32160, AT4G32290, AT4G32330, AT4G32340, AT4G32350, AT4G32360, AT4G32475, AT4G32510, AT4G32600, AT4G32640, AT4G32670, AT4G32700, AT4G32800, AT4G32820, AT4G32860, AT4G32930, AT4G32970, AT4G33070, AT4G33080, AT4G33150, AT4G33160,
AT4G33170, AT4G33380, AT4G33440, AT4G33590, AT4G33690, AT4G33740, AT4G33800, AT4G33960, AT4G33980, AT4G34140, AT4G34220, AT4G34420, AT4G34500, AT4G34555, AT4G34588, AT4G34600, AT4G34750, AT4G34760, AT4G34770, AT4G34975, AT4G35070, AT4G35110, AT4G35240, AT4G35270, AT4G35500,
AT4G35510, AT4G35530, AT4G35720, AT4G35733, AT4G35750, AT4G35820, AT4G35905, AT4G35987, AT4G36170, AT4G36180, AT4G36270, AT4G36370, AT4G36520, AT4G36580, AT4G36590, AT4G36600, AT4G36660, AT4G36750, AT4G36790, AT4G36840, AT4G36860, AT4G36925, AT4G36945, AT4G36970, AT4G37022,
AT4G37080, AT4G37100, AT4G37180, AT4G37190, AT4G37235, AT4G37240, AT4G37250, AT4G37290, AT4G37483, AT4G37510, AT4G37550, AT4G37570, AT4G37608, AT4G37660, AT4G37690, AT4G37850, AT4G37860, AT4G37900, AT4G37950, AT4G38200, AT4G38370, AT4G38480, AT4G38660, AT4G38760, AT4G38780,
AT4G38790, AT4G39160, AT4G39170, AT4G39280, AT4G39345, AT4G39672, AT4G39753, AT4G39840, AT4G39860, AT4G39870, AT4G39880, AT4G39985, AT4G40011, AT4G40050, AT5G01020, AT5G01030, AT5G01050, AT5G01175, AT5G01200, AT5G01210, AT5G01260, AT5G01290, AT5G01300, AT5G01320, AT5G01365,
AT5G01660, AT5G01715, AT5G01720, AT5G01740, AT5G01881, AT5G01990, AT5G02220, AT5G02330, AT5G02385, AT5G02460, AT5G02480, AT5G02550, AT5G02580, AT5G02590, AT5G02760, AT5G03110, AT5G03130, AT5G03230, AT5G03330, AT5G03430, AT5G03600, AT5G03610, AT5G03620, AT5G03640, AT5G03890,
AT5G03905, AT5G04120, AT5G04210, AT5G04310, AT5G04350, AT5G04480, AT5G04550, AT5G04860, AT5G04880, AT5G04885, AT5G04980, AT5G05140, AT5G05365, AT5G05570, AT5G05670, AT5G05795, AT5G05830, AT5G05840, AT5G05965, AT5G06260, AT5G06330, AT5G06360, AT5G06380, AT5G06490, AT5G06540,
AT5G06560, AT5G06570, AT5G06610, AT5G06790, AT5G06970, AT5G07040, AT5G07215, AT5G07260, AT5G07330, AT5G07360, AT5G07620, AT5G07685, AT5G07800, AT5G07810, AT5G07910, AT5G07940, AT5G08010, AT5G08075, AT5G08240, AT5G08350, AT5G08390, AT5G08440, AT5G08450, AT5G08650, AT5G08660,
AT5G09225, AT5G09345, AT5G09445, AT5G09450, AT5G09460, AT5G09461, AT5G09462, AT5G09463, AT5G09540, AT5G09580, AT5G09620, AT5G09755, AT5G09780, AT5G09800, AT5G09876, AT5G10040, AT5G10150, AT5G10160, AT5G10278, AT5G10290, AT5G10310, AT5G10350, AT5G10455, AT5G10530, AT5G10570,
AT5G10650, AT5G10730, AT5G10750, AT5G11020, AT5G11070, AT5G11130, AT5G11140, AT5G11220, AT5G11460, AT5G11580, AT5G11780, AT5G11840, AT5G11870, AT5G12050, AT5G12060, AT5G12150, AT5G12220, AT5G12410, AT5G12470, AT5G12890, AT5G12900, AT5G12950, AT5G12970, AT5G13181, AT5G13240,
AT5G13250, AT5G13350, AT5G13370, AT5G13560, AT5G13590, AT5G13620, AT5G13760, AT5G13770, AT5G13825, AT5G13880, AT5G14210, AT5G14370, AT5G14410, AT5G14470, AT5G14495, AT5G14580, AT5G14610, AT5G14690, AT5G14770, AT5G14790, AT5G14880, AT5G14890, AT5G14940, AT5G14970, AT5G15010,
AT5G15022, AT5G15070, AT5G15120, AT5G15140, AT5G15265, AT5G15300, AT5G15560, AT5G15640, AT5G15660, AT5G15680, AT5G15790, AT5G15815, AT5G15845, AT5G15950, AT5G15990, AT5G16010, AT5G16030, AT5G16200, AT5G16230, AT5G16280, AT5G16360, AT5G16450, AT5G16520, AT5G16550, AT5G16567,
AT5G16610, AT5G16680, AT5G16720, AT5G17070, AT5G17080, AT5G17270, AT5G17340, AT5G17410, AT5G17460, AT5G17470, AT5G17560, AT5G17570, AT5G17650, AT5G17660, AT5G17700, AT5G17730, AT5G17795, AT5G17830, AT5G17840, AT5G17847, AT5G17850, AT5G17900, AT5G17980, AT5G18130, AT5G18250,
AT5G18260, AT5G18310, AT5G18400, AT5G18407, AT5G18490, AT5G18540, AT5G18550, AT5G18590, AT5G18650, AT5G18710, AT5G18720, AT5G18755, AT5G18770, AT5G18920, AT5G18950, AT5G18980, AT5G19060, AT5G19070, AT5G19090, AT5G19440, AT5G19485, AT5G19640, AT5G19670, AT5G19700, AT5G19960,
AT5G20060, AT5G20110, AT5G20120, AT5G20160, AT5G20225, AT5G20460, AT5G20670, AT5G20700, AT5G20800, AT5G20810, AT5G21030, AT5G21090, AT5G21110, AT5G21940, AT5G21970, AT5G22090, AT5G22100, AT5G22150, AT5G22210, AT5G22310, AT5G22390, AT5G22450, AT5G22555, AT5G22560, AT5G22730,
AT5G22760, AT5G22780, AT5G22810, AT5G22850, AT5G22970, AT5G23110, AT5G23280, AT5G23340, AT5G23370, AT5G23380, AT5G23400, AT5G23405, AT5G23480, AT5G23830, AT5G23910, AT5G24200, AT5G24250, AT5G24316, AT5G24390, AT5G24430, AT5G24600, AT5G24740, AT5G24840, AT5G24870, AT5G25050,
AT5G25102, AT5G25170, AT5G25240, AT5G25265, AT5G25280, AT5G25290, AT5G25410, AT5G25415, AT5G25475, AT5G25500, AT5G25590, AT5G25600, AT5G25615, AT5G25757, AT5G25770, AT5G25800, AT5G26080, AT5G26090, AT5G26220, AT5G26290, AT5G26300, AT5G26620, AT5G26670, AT5G26673, AT5G26740,
AT5G26790, AT5G26800, AT5G26848, AT5G27010, AT5G27037, AT5G27220, AT5G27345, AT5G27370, AT5G27530, AT5G27603, AT5G27860, AT5G27900, AT5G27902, AT5G27930, AT5G28050, AT5G28052, AT5G28145, AT5G28176, AT5G28225, AT5G28230, AT5G28260, AT5G28285, AT5G28300, AT5G28400, AT5G28450,
AT5G28497, AT5G28515, AT5G28535, AT5G28600, AT5G28637, AT5G28642, AT5G28644, AT5G28662, AT5G28698, AT5G28765, AT5G28823, AT5G28850, AT5G28865, AT5G28886, AT5G28888, AT5G28894, AT5G28897, AT5G29015, AT5G29033, AT5G29040, AT5G29550, AT5G29646, AT5G29807, AT5G29890, AT5G29975,
AT5G30060, AT5G30123, AT5G30390, AT5G30584, AT5G31412, AT5G31572, AT5G31804, AT5G32410, AT5G32569, AT5G32590, AT5G32605, AT5G32616, AT5G32654, AT5G32678, AT5G33075, AT5G33253, AT5G33270, AT5G33285, AT5G33315, AT5G33405, AT5G33410, AT5G33421, AT5G33624, AT5G33715, AT5G34431,
AT5G34560, AT5G34770, AT5G34847, AT5G34849, AT5G34852, AT5G34864, AT5G34867, AT5G34871, AT5G34880, AT5G34930, AT5G35076, AT5G35118, AT5G35207, AT5G35339, AT5G35380, AT5G35470, AT5G35495, AT5G35525, AT5G35560, AT5G35580, AT5G35601, AT5G35610, AT5G35732, AT5G35798, AT5G35810,
AT5G35910, AT5G35930, AT5G35932, AT5G35940, AT5G35945, AT5G35960, AT5G36080, AT5G36190, AT5G36200, AT5G36260, AT5G36275, AT5G36296, AT5G36903, AT5G36920, AT5G36935, AT5G36937, AT5G36960, AT5G37017, AT5G37140, AT5G37240, AT5G37310, AT5G37440, AT5G37445, AT5G37476, AT5G37520
